# GO0004601 peroxidase activity

Organism: Mus musculus
Source: miEAA, miRWalk GO mature

microRNAs (8):
mmu-miR-223-3p mmu-let-7b-5p mmu-miR-340-5p mmu-miR-122-5p mmu-miR-101a-3p mmu-miR-199a-3p mmu-miR-9-5p mmu-miR-190a-5p
